Transcription factor: CCA1 (circadian clock associated 1) (part 1 of 2)
Species: Arabidopsis thaliana
Database: UniBind robust binding sites
Method: ChIP-seq peaks with a well-placed motif match, within 1000 bases of a transcription start site

Genes with a site, most supported first (3120):
AT1G01300, LEA14, KEA1, PEX11C, AT1G01830, AT1G01840, AT1G02290, AT1G02300, AT1G02610, AT1G02620, PSAD-2, 2A6, AHP5, NET3A, CRY2, AT1G04570, HCAR, AT1G04283, AT1G04650, AT1G04990, AT1G05340, AT1G05410, AT1G04397, AT1G04467, ACD32.1,
AT1G06470, AT1G07040, AT1G07135, AT1G07200, UGT71C4, AT1G07310, RPL4, SMO2-1, HAI2, AT1G07440, AT1G07650, CPNIFS, ENODL18, NPQ1, AMI1, AT1G09230, NAS3, AT1G09320, iPGAM1, U2.11, AT1G09800, AT1G04753, AT1G10090, WLIM1, MPK1,
AT1G10410, AT1G04813, AT1G10657, SEX1, AT1G11210, AT1G11362, AT1G11660, AT1G11710, AT1G11925, AT1G12120, AT1G04963, DDF1, PP2-A12, AT1G12845, AT1G12990, CYP71B7, AT1G04997, MAP1C, AT1G13360, AT1G05007, AT1G13390, AT1G05027, AT1G13720, AT1G13730, AFP2,
AT1G13930, AT1G13990, AT1G05097, TWN2, BPC2, XTH28, AT1G15125, AT1G05177, AT1G16840, AT1G17090, AlaAT1, AT1G17360, TRFL3, AT1G17665, AT1G17960, AT1G17970, EPR1, BEE1, SLP2, AT1G05473, AT1G19370, MIR169h, AT1G19460, AT1G05517, FNR2,
AT1G20030, AT1G05527, AT1G20070, AT1G20250, VAB3, COR47, ERD10, AT1G20460, CAT3, CAT1, AT1G05563, AT1G20691, HMGB2, HMGB3, AT1G05607, TMT1, AT1G20890, SPL14, AT1G05623, AT1G21060, MIR5999, AT1G05633, IGMT4, AT1G21520, AT1G21550,
AT1G21560, PTAC6, AT1G21610, AT1G21670, AT1G21680, AT1G21810, AT1G21830, LYM1, AUF2, AT1G05737, PAPP2C, AT1G22520, PATL2, GI, AT1G23390, SEP3, AT1G24267, AT1G24270, AT1G24440, AT1G05943, IDD16, AT1G25320, AT1G25400, TEM1, AT1G05983,
ICME-LIKE1, AT1G26130, AT1G26208, AT1G26665, AT1G26762, AT1G26920, GUT2, APT1, CYCT1;3, APL2, AT1G27930, BBX13, AT1G28060, AT1G28120, AT1G28140, AT1G06127, DYL1, LCR31, AT1G06157, AT1G28580, AT1G28590, AT1G28600, AT1G29070, COR314-TM2, CAB1,
AT1G30090, TCP24, AT1G30280, AT1G06413, PSAF, AT1G31850, ATS1, RCD1, AT1G06537, AT1G32650, AT1G32660, AT1G32860, GBSS1, AT1G06637, SBT3.3, AT1G33170, AT1G35150, GF14 PHI, AT1G35420, UGT80B1, AT1G07197, AT1G07237, AT1G44080, ALDH3H1, AT1G44740,
AT1G44790, AT1G44835, AT1G45160, AT1G45163, AT1G45165, AT1G47450, DYW1, AT1G07467, AT1G48330, YSL8, AT1G48530, AT1G48540, NUC-L1, BBX17, AT1G49220, AT1G49230, AT1G49500, AT1G49560, AT1G49650, AT1G07583, ABF1, AT1G07587, AT1G51090, AT1G51130, AT1G51430,
AT1G51610, 4CL1, AT1G51790, AT1G51805, AT1G52200, RABG3d, AT1G52342, AT1G53100, AT1G53110, AT1G53233, TLP7, AT1G53430, AT1G53440, AT1G53460, MPK18, RSH3, AT1G54217, AT1G54410, AT1G54420, AT1G55000, AGP21, AT1G55335, CPN60B, ECT4, AT1G55990,
AT1G56000, AT1G56220, AT1G56225, AT1G08127, AT1G56300, AT1G57540, Cand1, MSL3, EMB1674, HEMA1, TPS10, PUB19, AT1G60420, NIK3, SD1-29, GPT2, AT1G62050, AT1G62310, SPPL2, AT1G63750, AT1G08667, NPR1, AT1G65190, AT1G65950, GAD2,
AT1G66060, MYB20, CAM4, SAG24, SNC4, AT1G08923, AT1G67360, AT1G67365, ASY1, AT1G67390, HSFA8, FKF1, IDD14, AT1G68500, AT1G08993, AT1G08997, AT1G68580, AT1G68820, AT1G69130, AT1G69572, AT1G69570, AT1G69760, AMY3, AT1G69900, AT1G69910,
AT1G70000, AT1G70160, AT1G09147, AT1G09153, AT1G70220, AT1G09163, SPDS2, AT1G09173, AT1G09177, AT1G70640, AT1G70790, AT1G70810, AT1G70820, AT1G71000, MYBL2, AT1G71140, AT1G71730, AT1G71740, CSTF64, AT1G71910, AT1G72020, AT1G72030, AT1G09307, JAZ6, GER1,
AT1G72620, AT1G09337, CKL2, AT1G72900, AT1G73390, AT1G09407, AT1G73700, AT1G73760, AT1G73770, SARD1, BEE3, AT1G09457, MYB95, AT1G74470, GASA6, AT1G09527, AT1G09543, AT1G75180, AT1G75190, AT1G75370, AT1G75460, AT1G75560, AT1G75570, LQY1, HVA22G,
AT1G75710, sks18, AT1G75800, AT1G75810, AT1G76110, AT1G76140, sks5, AT1G76185, AT1G09623, AT1G76360, AT1G76460, AT1G76465, AT1G76510, AT1G76580, AT1G09633, AT1G76590, IGMT5, NIA1, AT1G78010, TSD2, GSTU19, LZF1, AT1G78995, ALDH5F1, ALIS5,
GA2, TMM, CBSX4, MOT2, AT1G80315, AT1G09967, AT1G09973, ATXRCC1, PTAC17, AT1G80570, AT1G80870, J8, AT2G01020, AT2G01021, RHA2B, MLP329, AT2G04005, IDD5, PSKR1, PP2-B1, AT2G02750, UBC2, UTR1, AT2G04465, AT2G03310,
AT2G03320, QUL2, LHCB2.1, AT2G05812, OPR3, PSBX, VPS2.1, PLA2-ALPHA, AT2G05365, MGDC, AGT, ALDH6B2, AGL44, AT2G14878, KCS8, AT2G15830, MEE14, AT2G15950, AT2G15960, COR413-PM1, AT2G06615, AT2G16340, AT2G16365, BLH7, AT2G06625,
PAP10, ROC3, ADF5, MYB7, AT2G06765, AT2G16750, AT2G17410, RHA3A, AT2G17710, ERD7, AT2G17845, PIN1AT, MPK7, PPa2, AT2G18240, AT2G18630, AT2G18670, LKP2, AT2G18917, AT2G18920, AT2G18940, HPT1, AT2G19090, AT2G19780, AT2G20142,
AT2G20350, AT2G20410, AT2G20725, AT2G20740, MCM10, SYTA, GRP2B, AT2G21130, AT2G21200, AT2G21210, AT2G21530, APL4, GRP7, AT2G21670, TPPE, AT2G22400, SLO1, AT2G22426, RIBA2, SVP, GRF1, AT2G07850, SNRK2.9, AT2G07865, AT2G07870,
AT2G23067, AT2G23690, ASG1, AT2G24240, CYP82F1, CCP3, AT2G25250, AT2G25450, AT2G25730, ELF3, AT2G26200, AT2G26500, PDE135, PLA2A, BASS2, AT2G27180, AT2G27200, AT2G27500, PD1, AT2G27950, AT2G28720, OEP16-1, AT2G29620, AT2G29628, THIC,
AT2G29679, CDC6, CTF2B, AT2G29970, AT2G08360, AT2G08375, AT2G30190, SIP4, AT2G30362, AT2G30600, AT2G30840, AT2G30850, GSTF9, AT2G31005, AT2G31010, ADS2, GUN1, TEJ, AT2G32150, AT2G32280, BAM6, GLR3.5, MAPKKK17, AT2G32520, CSLB03,
PKT3, AT2G08560, AT2G33280, AT2G33830, AT2G34050, AT2G34060, MEE18, LHB1B2, LHB1B1, AT2G34510, AT2G35250, AT2G35260, FEI2, ABS2, AT2G36220, ABI5, AT2G36350, SBE2.1, AT2G08795, AT2G36410, AT2G36470, UGT73C1, DOGT1, AT2G37140, AT2G37220,
ABCG2, AT2G37470, AT2G37480, SLT1, AT2G37580, AT2G37585, AT2G38180, AMT2, AT2G38370, IREG1, AT2G38465, AT2G38550, PECT1, SNZ, AT2G39490, AT2G39500, P5CS1, AT2G39860, AT2G39870, AT2G39920, ISA1, AT2G39950, EIF2, AT2G09110, ELF4,
AT2G09115, AT2G40130, CZF1, AT2G40240, FER4, AT2G40310, DREB2C, AT2G40350, AT2G40520, AT2G40620, AT2G40630, RR16, AT2G41178, BHLH100, BOP2, AT2G41670, OXS2, AT2G09320, MIR156j, FBH4, AT2G09355, AT2G09360, AT2G42310, BZIP34, AT2G42520,
COR15B, CSY3, AT2G09405, PAR1, PIF4, AT2G43550, AT2G09490, MLO15, AT2G44120, DAD1, AT2G44940, AT2G45180, FLA8, GRF9, CYP76C1, AT2G45590, AT2G45630, AGL20, AT2G09655, AT2G45730, PEX11D, AT2G45850, AT2G46060, KPHMT1, AT2G46120,
WRKY43, GBF3, AT2G09715, AT2G46580, NST1, PRR9, CCA1, BOR1, AT2G47390, CP12-1, Tic20-II, AT2G47844, AT2G47850, AT2G47870, AT2G47890, AT3G01310, LSF1, AT3G01513, DRH1, GLCAK, AGP11, PTF1, AT3G02250, AT3G02255, GASA5,
AT3G02890, RPA32B, AT3G02930, CYP89A9, EDA30, SAUR29, AT3G03826, SAUR28, SAUR27, NAC046, SIP1A, AT3G04470, AT3G04540, AT3G04545, AT3G04550, AT3G04640, AT3G04650, AT3G04760, MIR167c, AT3G04855, WNK1, GID1A, AT3G05130, AT3G05160, AT3G05220,
AT3G01665, AT3G01675, AIF1, INVH, AT3G05830, AT3G01795, RCI2A, AT3G05910, AT3G05937, AT3G06070, PDK, AT3G01865, AT3G06750, AT3G07030, AT3G07300, AT3G07320, AT3G07460, COL9, PLC2, AT3G08520, HCC1, MT2A, AT3G09540, AT3G09550, AT3G09850,
AT3G09860, AT3G10015, AT3G10020, AT3G10290, AT3G10300, SCPL49, AT3G10415, SPD1, LGO, AT3G10527, NUP1, AT3G10770, AT3G10780, TBL32, ENGase85B, AT3G02395, AT3G11415, AT3G11720, AT3G11850, AT3G11860, FAD2, BUG22, AT3G12320, AT3G12640, SDRB,
PIE1, HAC5, AT3G02655, ECT5, AT3G13120, AT3G13130, AT3G02685, BRL3, LDL2, AT3G02745, AT3G14172, AT3G14200, NTMC2T6.2, AT3G14595, CYP72A15, AT3G14820, HEME1, RIP1, AT3G15350, TRX-M4, AT3G15440, AT3G15450, NAC3, AT3G03115, AT3G15570,
AT3G15578, AT3G15630, AT3G15635, AT3G15720, PIFI, FAD5, AT3G16180, AT3G16560, AT3G16565, AT3G03345, HEB2, AT3G16740, AT3G03375, TPR2, AT3G17020, AT3G17800, PYD1, AT3G03555, DAC, C2, XPL1, AT3G03615, AT3G18580, ENODL5, ATG2,
LOH2, AT3G19520, EHD1, JMJD5, PSBTN, RBL, UGT84A2, CWLP, AOX1A, AT3G22450, OASA2, HSFA6B, ELIP1, AT3G04365, AT3G23170, XBAT35, AT3G23480, AT3G23530, AT3G23570, RNR2A, KINESIN-12B, GAE6, AT3G23880, AT3G24870, RTFL16,
MAP1B, AOC1, PRXQ, AT3G26580, CCL, AT3G27210, G6PD5, SDH2-1, AT3G27680, LHCB2.3, AT3G27770, AT3G27884, AT3G28710, AT3G28715, MYB30, AT3G05605, AT3G29034, PHS1, ERD5, CHR38, AT3G44450, FAMT, AT3G44950, AT3G07045, LOX2,
PHOT1, EXLA1, ADF2, AT3G07325, MYB48, HERK1, AT3G46370, AT3G07505, MIR5651, RDUF1, AT3G46630, PCL1, PHS2, AT3G47160, TCP14, AT3G47800, PUB39, CHL, BIR6, AT3G07945, BT2, CYP94B3, AT3G49115, AT3G49340, AT3G49550,
LSU3, BCAT3, AT3G49796, AT3G50120, AT3G50123, SNRK2.2, AT3G50505, IDD2, MIR8167c, AT3G08160, GATL2, AT3G50840, AT3G08200, AT3G51400, FER, AT3G51660, SEX4, AT3G52350, AT3G52360, SYP122, AT3G08290, AT3G52740, AT3G52742, AT3G52748, GRF4,
AT3G52920, FBA8, CP29, AT3G08350, Fes1B, AT3G54000, PBL1, AT3G55580, AT3G55790, AT3G55795, SBPASE, U5.1b, SUE4, AT3G56050, AT3G56080, AT3G56085, FER3, U2.6, SIB1, AT3G56720, AT3G56880, AT3G08795, CRD1, OTP84, AT3G57440,
SIP2, AT3G57640, U2.2, AT3G57680, SCE1, AT3G09025, AT3G09065, AT3G09135, AT3G58540, MBF1B, AT3G58690, AT3G09185, PIL6, AT3G59210, AT3G59340, AT3G59350, LETM1, AT3G59940, DL1E, AT3G60200, AT3G60380, AT3G60510, AT3G60520, AT3G09415, AT3G09425,
AT3G09435, AT3G09445, TTN1, AT3G60750, AT3G60980, AT3G61260, AT3G61270, BRH1, SLD1, AT3G61750, AT3G61755, AT3G61800, PIL2, AT3G62400, CP12-2, AT3G62540, AT3G62550, BGLU8, AT3G62940, AT3G63006, EDL3, AT3G63070, OEP6, FAP1, AT3G63215,
ANTR2, GBF2, AT4G01130, AT4G03955, AT4G01670, AT4G01671, SEC15B, AT4G02370, AT4G02800, XTH9, SRF3, AT4G04625, DFL2, AT4G03410, RMA1, FIB, RbcX1, WRKY42, ATPC1, ABCI8, AT4G04995, AT4G05070, AT4G05071, AT4G08250, AT4G08460,
AT4G09012, ISA3, AT4G09560, AT4G05845, 3xHMG-box1, AT4G05865, AT4G05870, RHA1A, GPX6, AT4G12750, AT4G12760, NYC1, AT4G14103, AT4G14230, AT4G14260, AT4G14270, AT4G14290, AT4G14300, AT4G06205, AT4G14780, AT4G14805, AT4G14810, MIR780, AT4G15420, AT4G16146,
AT4G16155, ATOEP16-2, AT4G16180, AT4G16190, SNC1, AT4G16960, AT4G17140, AT4G17360, AT4G17370, AT4G17670, AT4G17765, AT4G17810, AT4G18230, SS4, TRANS11, TCP2, AT4G18422, AT4G18810, AT4G18815, AT4G06850, OFP5, AT4G06855, AT4G18900, ERD3, AT4G19200,
AT4G19390, AT4G06890, AT4G19450, MIR4240, AT4G06920, KUP9, AT4G20430, AT4G20835, AT4G20840, AT4G20880, TUB9, AT4G21215, FBS2, AT4G21515, BGLU47, AT4G21930, ORP2A, TPPG, AT4G22770, ACR7, AT4G23000, AT4G23040, AT4G23050, CRK18, CRK19,
CHX17, AT4G07180, AT4G07185, CRF2, 3xHMG-box2, AT4G23870, CSLG3, AT4G07255, AT4G24350, NBR1, ECIP1, AT4G24920, AT4G25280, AT4G07375, AT4G25410, ABCB28, AT4G07385, CBF2, CBF1, AT4G25770, AT4G25780, CIL, PEP, ABI1, RPS2,
AT4G26130, AT4G26370, AT4G26375, FBA5, AT4G26670, MAP65-2, AT4G26770, AT4G27090, AT4G27100, AT4G27130, SESA1, BBX28, AT4G07805, PORB, RMA3, ENODL2, AT4G27530, AT4G27660, TAP38, AT4G07905, BGLU9, BGLU10, CRF4, SLAH2, AT4G27980,
AT4G08015, AT4G28180, ULT1, AT4G28240, AT4G28703, PSAE-1, AT4G28755, AT4G29103, OZF2, PRMT11, AT4G29610, AT4G08205, AT4G29700, AT4G29735, AT4G08225, CFIM-25, VIP3, MTO2, LCR19, RUXF, AT4G30350, AT4G30490, AT4G30500, AT4G30650, AT4G08305,
AT4G30660, WRKY32, AT4G30940, AT4G31040, AT4G31050, AT4G31270, AT4G31280, AT4G31290, PGR3, AT4G31860, GPX7, AT4G32060, AT4G32340, AT4G32750, AT4G32760, AT4G33080, AT4G08785, ADR1-L1, AT4G33310, BAK1, AT4G33440, AT4G33467, AT4G33480, AT4G33500, DHS2,
AT4G33700, AT4G33920, AT4G33960, AT4G08865, LEJ1, UGT73B1, AT4G34140, ASE2, AT4G34750, AT4G09045, AT4G34920, AT4G09145, TMT2, PIRL4, AT4G09225, PSAT, AT4G35720, FD, AT4G36000, AT4G36010, J11, AT4G36050, bHLH11, AT4G36230, PMT6,
AT4G36820, AT4G37220, AT4G37235, AT4G37240, CYP81D5, BRU6, CYP81F3, KAI2, AT4G37480, AT4G09555, NAGS2, HHP4, GRF2, SQE3, AT4G38050, AT4G38380, RHS17, PIS2, FP6, AT4G38690, AT4G38840, SAUR15, RD19, CCR1, CESA2,
CYP79B2, AT4G39970, DHS1, AT4G40063, AT4G40065, AT4G40070, AT5G01215, TAAC, FER1, AT5G01790, AT5G01800, SR1, AT5G01880, Fes1C, AT5G02160, AT5G02230, AT5G02240, AT5G02615, ANK1, PRR7, AT5G02815, RHL2, DIP2, UBQ3, AT5G03250,
AT5G03460, ATB' ALPHA, HSFA3, AT5G03920, AT5G03930, AT5G04160, AT5G04170, AT5G05400, DREB2A, PYL5, AT5G05840, FLA17, AT5G06570, WCRKC1, XBAT33, AT5G01385, ML4, AT5G07670, AT5G01475, AT5G08139, TCP11, FTRA2, AT5G08520, AT5G09443, AT5G09445,
AT5G09450, U2.5, MTHSC70-2, AT5G01665, AT5G10110, AT5G10340, AT5G10625, CBSX3, KNAT4, SPS2F, VAMP713, UAP56a, EMF1, AGP15, MED19A, LRP1, NF-YA1, AT5G12950, AT5G01995, AT5G02015, PAO1, AT5G13920, TT4, AT5G14210, BET9,
AT5G14275, AT5G14370, NAC085, AT5G14495, AT5G14550, AT5G14560, MIR398c, AT5G14730, AT5G14920, AT5G14940, DEL2, AT5G15190, AT5G15260, AT5G15320, AT5G15640, AT5G15700, AT5G15710, AT5G15780, KIN2, AT5G02565, AT5G02575, AT5G16610, AT5G16730, AT5G17000, RVE1,
AT5G17305, AT5G17460, AT5G17470, AT5G17760, AT5G18525, AT5G18540, AT5G18590, TLP11, AT5G19440, TUA5, SPX1, AT5G20225, BCB, DIN10, SPS1F, GER3, AT5G20950, AT5G03395, AT5G22780, AT5G22860, AT5G22920, AAE17, AT5G23240, FTRA1, AT5G23480,
AT5G23575, PDR2, AT5G23870, AT5G24130, AT5G03755, PRR5, CIPK25, AT5G03915, CYP71B11, AT5G25210, AT5G03955, HDA2, MSS1, PWD, AGL26, CNI1, AT5G04435, AT5G27730, WNK9, AN3, BZO2H3, AT5G30495, AT5G35735, CCB3, RVE2,
AT5G05455, GSR 1, CAM1, AT5G38510, AT5G38520, AT5G39240, AT5G05925, AT5G39410, DEG8, AT5G40700, AT5G41050, AT5G41060, BTI3, AT5G41670, AT5G41675, AT5G41680, AT5G41690, UBC8, MED10A, AT5G41920, RPN12b, AT5G42050, AT5G42053, AT5G42420, COR27,
RD21B, AT5G43155, AT5G43260, TZP, ATAUX2-11, AT5G44060, AT5G44063, TUB4, AT5G44345, AT5G44585, AT5G06595, AT5G06615, AT5G44590, AT5G44680, SUV2, AT5G45740, AT5G45745, RABA1c, CIPK20, AT5G46060, AT5G46230, CBL9, ERF2, AT5G06985, HAT2,
AT5G06995, PME5, BBX8, AT5G48480, LPA66, TED7, CP1, AT5G49525, FRO7, AZG2, AT5G50360, AT5G50361, AT5G50450, HVA22E, SDHAF2, APC2, EXL3, AT5G51570, KEA5, NEET, PGM, AT5G51830, CBF4, SHOC1, LTI65,
AT5G52410, AT5G52840, AT5G07915, AT5G07925, AT5G07935, MAKR6, AT5G53050, AT5G07955, CRF3, AT5G53420, AT5G53440, ORG1, AT5G53830, CcdA, BBX29, ATK3, THI1, TSB1, AT5G54930, PDC2, AT5G54970, AT5G55400, AT5G55410, AT5G55530, BAM4,
AT5G55790, AT5G55800, AT5G55970, CBL2, AT5G56100, ARP8, AT5G56190, AT5G08595, AT5G56555, PFK7, AT5G57040, ACA8, CIA2, AT5G57345, VIN3, AT5G08725, CIPK21, AT5G57640, AT5G08735, MIR8167e, AT5G57830, TIL, PLC4, COPT3, AT5G59130,
AT5G59450, AT5G59540, BOA, AT5G59732, MYB59, AT5G08930, RHL41, AT5G60390, MIR391, SIZ1, AT5G08970, OBP4, AT5G08975, RPA70D, EXO70E2, TOC1, AT5G61520, AT5G61530, AT5G61590, AT5G61620, APC1, AT5G09040, AT5G09045, ARF2, PRH75,
AT5G09055, AT5G62350, AT5G62360, AT5G09065, AT5G09070, CDF1, AT5G62720, AT5G62730, AT5G62910, HCA2, AT5G63190, NPX1, AT5G63340, emb2746, NAC102, MUM2, BGAL10, PP7, VPS20.1, DiT2.2, AT5G64395, AT5G64400, AT5G09190, AT5G64450, DPE1,
SDH2-3, GCL1, AT5G65300, AGP7, AT5G65500, AIL7, GTE7, ATBCAT-5, ACR1, AT5G09565, AT5G66052, AT5G66053, AT5G66070, GATA5, RAB18, PLP3b, AT5G66530, AT5G66535, DAR3, AT5G66675, CHR1, SNRK2.3, MAPKKK19, AT5G67130, AT5G67390,
BT4, AT5G67488, AT5G67550, ARLA1D, nad6, ATMG00280, CIPK9, AT1G01640, AT1G01880, AT1G01890, SBTI1.1, AT1G02160, MC1, NAC003, NIMIN1, FZL, AT1G04167, AT1G03230, LSM2, AT1G03340, AT1G03370, AT1G03830, AT1G03920, PCS2, AT1G03982
